# central nervous system germinoma

Organism: Homo sapiens
Source: Harmonizome dataset DISEASES Text-mining Gene-Disease Association Evidence Scores
Set type: disease
Association: gene-disease associations from automated text-mining of biomedical literature
Measurement: association by text-mining

Genes (7):
- POU5F1 (POU class 5 homeobox 1)
- AVP (arginine vasopressin)
- PRL (prolactin)
- ALPG (alkaline phosphatase, germ cell)
- ALPP (alkaline phosphatase, placental)
- ALPL (alkaline phosphatase, biomineralization associated)
- POMC (proopiomelanocortin)
